meloxicam pharmacodynamics pathway
Homo sapiens, Rat Genome Database Pathway Ontology annotations

The pathway of meloxicam-target interaction and of the biochemical or physiological responses to drug. The drug is a non-selective cyclooxygenase (COX) inhibitor. Genetic variations can cause differences in the response of the organism to the drug.

Identifier: PW:0001950
Parent terms: is a meloxicam drug pathway
Evidence codes: EXP inferred from experiment

Genes annotated directly: EXP from SMPDB (29):
AKR1C3 ALOX12 ALOX12B ALOX15 ALOX15B ALOX5 CBR1 CYP2B6 CYP2C8 CYP2E1 CYP2J2 CYP2U1 CYP4A11 CYP4F2 CYP4F3 CYP4F8 EPHX2 GGT1 GPX1 LTA4H LTC4S PLA2G4B PRXL2B PTGDS PTGES
PTGIS PTGS1 PTGS2 TBXAS1
